Organism: Homo sapiens
Source: Enrichr library Rare Diseases AutoRIF ARCHS4 Predictions
Set type: genes associated with a disease
Resource: https://amp.pharm.mssm.edu/geneshot/

Genes (200):
ABCA2, ABR, ACAP3, ACTN4, ADGRB2, ADGRL1, AGAP3, AKT1, AKT1S1, ANKRD52, AP1S1, AP2A2, AP2B1, AP3D1, APH1A, APP, ARF3, ARHGAP35, ARHGEF11, ARHGEF25, ARL8A, ASPNAT, ATN1, ATP13A2, ATP1A1,
ATP1A3, ATP6V0C, ATRN, ATXN2L, ATXN7L3, B4GALNT4, BAG6, BCAR1, BCL2L2, BOK, BRSK1, BTBD2, CADM3, CALM3, CAMKK2, CAMSAP3, CAMTA2, CAPNS1, CARM1, CD276, CDC42BPB, CDC42EP1, CDK16, CELSR2, CENPB,
CEP170B, CHMP4B, CIC, CLIP2, CLPTM1, CLSTN3, CLUH, CTIF, CTNNA1, CTNNB1, DAB2IP, DAG1, DCTN1, DLG4, DNAJB2, DNAJC5, DVL3, DYNC1H1, DYNLL2, EIF4G1, ENTPD6, EPB41L1, EPN1, ERF, FAM168A,
FAM168B, FBXL19, FLOT1, FOXP4, GAA, GANAB, GDI1, GIT1, GNA11, GNAS, GNB1, GNB2, GPR107, GRINA, GSK3A, HCN2, HDLBP, HNRNPUL1, HNRNPUL2, HS6ST1, IGSF8, INF2, INTS1, ITPK1, KCNC3,
KHSRP, KIF1A, KLC2, L1CAM, LGALS3BP, LMTK3, LRP3, LRP5, MAP3K10, MAP4, MAPK8IP1, MAPK8IP3, MEGF8, MGAT4B, MGRN1, MINK1, MLLT1, MPRIP, MTCH1, MTCL2, MTSS2, MYO1C, NACC1, NCOR2, NCS1,
NDST1, NFE2L1, NLGN2, NOMO1, NRXN2, NUCB1, PACS2, PDZD4, PHF2, PIK3R2, PIP5K1C, PKD1, PKM, PLCG1, PLXNB2, PPFIA3, PRKACA, PRKCSH, PRPF19, PRPF8, PRR12, PRRC2A, PRRC2B, PSMD3, PTMS,
PTOV1, PTPA, PTPN23, PTPRF, PTPRS, RAB11B, RAB5C, RALGDS, RANGAP1, RNF187, SBF1, SCAF1, SCRIB, SCRN1, SDF4, SELENON, SEPTIN3, SGSM2, SKI, SLC25A23, SLC27A4, SLC39A7, SLC4A2, SMG5, SORBS3,
SPTAN1, SREBF2, STRN4, TAOK2, TBC1D16, TBC1D9B, TM9SF4, TMEM184B, TMEM63B, TNPO2, TOLLIP, TOM1L2, TSPAN9, TTYH3, U2AF2, UBA1, UPF1, USP22, USP5, VAV2, WBP2, YWHAG, ZC3H7B, ZMIZ2, ZNF358

Gene set: Chromosome 17 trisomy 17p
